myofibroblast differentiation (GO:0036446)
Mus musculus, miEAA, GO Annotations indirect mature

microRNAs (1):
mmu-miR-297a-5p
